JAK STAT MolecularVariation 2
Homo sapiens, INOH, ConsensusPathDB

Genes (50):
IL4R, IL18R1, STAT1, IL17RA, JAK2, LIFR, MPL, IL1R1, IL13RA1, TYK2, PRLR, EPOR, IL6ST, CNTFR, CSF2RB, GHR, IFNAR2, CSF2RA, IL7R, STAT4, CSF3R, STAT6, IL9R, STAT2, STAT3,
IL2RB, IL12RB2, LEPR, CXCR1, IL10RA, JAK3, IL10RB, IFNGR1, JAK1, STAT5B, IL1RAP, IL1R2, IL6R, IL2RG, IL5RA, IL15RA, IL2RA, IL3RA, IFNGR2, STAT5A, IFNAR1, CXCR2, IL12RB1, IL13RA2, OSMR
